Organism: Gallus gallus
Source: Gene Ontology annotations
Aspect: biological process
Evidence codes: IEA electronic annotation

Genes annotated directly (2):
- CBS (cystathionine beta-synthase): involved in, IEA
- CYLY (cysteine lyase): involved in, IEA

Further genes annotated to more specific terms (58):
- A0A8V0ZIN8
- ACACA (acetyl-CoA carboxylase alpha)
- ACACB (acetyl-CoA carboxylase beta)
- ACAT1 (acetyl-CoA acetyltransferase 1)
- ACLY (ATP citrate lyase)
- ACOT7 (acyl-CoA thioesterase 7)
- ACSL1 (acyl-CoA synthetase long-chain family member 1)
- ACSL5 (acyl-CoA synthetase long-chain family member 5)
- ACSL6 (acyl-CoA synthetase long-chain family member 6)
- ACSS1A (acyl-CoA synthetase short chain family member 1A)
- ACSS1B (acyl-CoA synthetase short chain family member 1B)
- ACSS2 (acyl-CoA synthetase short chain family member 2)
- ADO (2-aminoethanethiol dioxygenase)
- BHMT2 (betaine--homocysteine S-methyltransferase 2)
- CDO1 (cysteine dioxygenase type 1)
- CSAD (cysteine acid decarboxylase)
- CTH (cystathionine gamma-lyase)
- DCAKD (dephospho-CoA kinase domain containing)
- DLAT (dihydrolipoamide S-acetyltransferase)
- DLD (dihydrolipoamide dehydrogenase)
- ELOVL4 (ELOVL fatty acid elongase 4)
- ELOVL6 (ELOVL fatty acid elongase 6)
- ELOVL7 (ELOVL fatty acid elongase 7)
- GCDH (glutaryl-CoA dehydrogenase)
- GCLC (glutamate-cysteine ligase catalytic subunit)
- GCLM (glutamate-cysteine ligase modifier subunit)
- GGT5 (gamma-glutamyltransferase 5)
- GSS (glutathione synthetase)
- HAGH (hydroxyacylglutathione hydrolase)
- LIAS (lipoic acid synthetase)
- MAT1A (methionine adenosyltransferase 1A)
- MAT2B (methionine adenosyltransferase 2B)
- MAT2L (methionine adenosyltransferase 2 like)
- MAT2L2 (methionine adenosyltransferase 2 like 2)
- MCEE (methylmalonyl-CoA epimerase)
- METTL16 (methyltransferase like 16)
- MGST2 (microsomal glutathione S-transferase 2)
- MLYCD (malonyl-CoA decarboxylase)
- MPST (mercaptopyruvate sulfurtransferase)
- MTR (5-methyltetrahydrofolate-homocysteine methyltransferase)
- MTRR (5-methyltetrahydrofolate-homocysteine methyltransferase reductase)
- MUT (methylmalonyl-CoA mutase)
- PANK2 (pantothenate kinase 2)
- PANK3 (pantothenate kinase 3)
- PANK4 (pantothenate kinase 4)
- PAPSS1 (3'-phosphoadenosine 5'-phosphosulfate synthase 1)
- PAPSS2 (3'-phosphoadenosine 5'-phosphosulfate synthase 2)
- PCCA (propionyl-CoA carboxylase alpha subunit)
- PDHA2 (pyruvate dehydrogenase (lipoamide) alpha 2)
- PDHB (pyruvate dehydrogenase (lipoamide) beta)
- PDHX (pyruvate dehydrogenase complex component X)
- PPCDC (phosphopantothenoylcysteine decarboxylase)
- PPCS (phosphopantothenoylcysteine synthetase)
- SLC19A2 (solute carrier family 19 member 2)
- SLC1A1 (solute carrier family 1 member 1)
- SLC1A2 (solute carrier family 1 member 2)
- SLC25A19 (solute carrier family 25 member 19)
- TPK1 (thiamin pyrophosphokinase 1)

GO term: sulfur compound biosynthetic process
The chemical reactions and pathways resulting in the formation of compounds that contain sulfur, such as the amino acids methionine and cysteine or the tripeptide glutathione.
Identifier: GO:0044272
Synonyms: sulfur compound anabolism; sulfur compound biosynthesis; sulfur compound formation; sulfur compound synthesis
Parent terms: is a sulfur compound metabolic process; is a biosynthetic process
Child terms with annotated genes: sulfur amino acid biosynthetic process (6); S-adenosylmethionine biosynthetic process (5); glutathione biosynthetic process (7); lipoate biosynthetic process (1); coenzyme A biosynthetic process (9); thiamine-containing compound biosynthetic process (3); alkanesulfonate biosynthetic process (3); 3'-phosphoadenosine 5'-phosphosulfate biosynthetic process (2); hydrogen sulfide biosynthetic process (3); acyl-CoA biosynthetic process (24); leukotriene D4 biosynthetic process (1)
